Organism: Homo sapiens
Source: SignatureDB (Staudt laboratory)

Genes (354):
- ADA
- ADCY3
- ADO
- PALM2AKAP2
- AKAP5
- ALPK2
- ANKRD33B
- ANKRD45
- ANKRD6
- ANO10
- ANO3
- AP1B1
- APOL1
- ARHGAP31
- ARHGAP8
- ARID5A
- ARID5B
- ATF5
- AUH
- B3GNT5
- BATF3
- BCAS1
- BMP2K
- MPC1
- BST2
- TMEM273
- VSTM4
- KCNJ5-AS1
- MYRF
- C12orf76
- BACC1
- SMG9
- INAVA
- C21orf91
- PXDC1
- PLGRKT
- QNG1
- SPATA6L
- CA12
- CACNA1D
- CALM3
- CAST
- CCDC107
- GPATCH11
- CCL1
- CCL17
- CCL22
- CCND1
- CCR7
- CD200
- CD274
- CD40
- CD80
- CDC37L1
- CDC42BPB
- CDKN1A
- CEL
- CENPV
- CES5A
- CFLAR
- CHD2
- CHMP5
- CHST7
- CLEC11A
- CLIP2
- COL18A1
- COL9A2
- CRIPT
- CRTAP
- CTNS
- CTTNBP2
- CTTNBP2NL
- CX3CL1
- CYSLTR1
- DCBLD1
- DENND3
- DENND4A
- DEXI
- DNAH8
- DNAJA1
- DNAJB5
- DNAJB6
- DNAJC5B
- DOCK10
- EGFL6
- EGFR
- EHD4
- ELAVL2
- ELL2
- EMILIN2
- ADGRE1
- ENTPD1
- EPHB1
- ERC2
- ERP44
- ETHE1
- FABP6
- FAM171B
- DIPK1A
- FAS
- FBP2
- FCER2
- FHL2
- FLJ23867
- FLNA
- FLNB
- FNBP1
- FRK
- FSCN1
- GABRA5
- GBP1
- GGT1
- GGT2P
- GGTLC1
- GLB1
- GLRX
- GLS
- GLT1D1
- GNG8
- GPR137B
- GTSF1
- GYPC
- HAPLN3
- HDGFL3
- HOMER2
- HOMER3
- HSPA12B
- HSPB1
- IFI27
- IFIH1
- IFIT3
- IFT74
- IGSF22
- IGSF3
- IKBKE
- IL13RA1
- IL17RB
- IL4I1
- IRF2BP2
- ISCU
- ISG15
- ISL1
- JAK2
- KAZN
- KCNK9
- KCNMA1
- KCNMB1
- KCNN2
- KCNN4
- KCNQ2
- RIC1
- JCAD
- KIF1B
- KRT17
- KRT5
- KYNU
- LAMA2
- LAMB1
- LHFPL3
- LHX2
- LIMA1
- LIX1
- LOC100422737
- LOC100505650
- LOC100506342
- LOC152225
- LOC253264
- LOC284837
- LOC339751
- LOC387895
- MIR9-2HG
- LOC728392
- LOC730101
- LRP4
- LRRFIP1
- LRRK1
- LY75
- MACF1
- MACROD2
- MAL
- MALT1
- MAP4
- MFSD2A
- MGLL
- MGST1
- MIR155HG
- MOB1A
- MOB3C
- MS4A12
- MST1R
- MUC16
- MVP
- MX1
- MYCL
- MYH6
- MYL9
- MYO1D
- NAAA
- NAV2
- NBEAL2
- NBN
- NCF2
- LINC00158
- LINC00173
- LINC00184
- C21orf91-OT1
- NDST4
- NECAP2
- NFIL3
- NFKB2
- NFX1
- NTN1
- NUAK1
- NUP62
- NXN
- OAS2
- NABP1
- OLFML2A
- OXCT2
- P4HA2
- PAOX
- PAX6
- PDCD1LG2
- PDGFB
- PDGFRA
- PHF21B
- PKHD1
- PLOD1
- PLXNC1
- PML
- POU5F1
- PLPP5
- PPFIBP2
- PPP1R14A
- PRAME
- PRR5-ARHGAP8
- PTGIR
- PTGS1
- PTPN3
- PTPRM
- QSOX1
- RAB31
- RAMP1
- RASGRF2
- RCAN1
- RCL1
- RCN1
- RFFL
- RGS9
- RHOF
- RHOQ
- RHOXF1
- RIN2
- RNF19A
- RPS6KA2
- RRAGA
- RRAGD
- RRBP1
- RXRA
- SAMSN1
- SDC4
- SDCCAG8
- SEC61B
- SEL1L
- SEMA4C
- SEMA6A
- SERP1
- SERPINB10
- SFT2D1
- SFTA2
- SIPA1L1
- SLAMF1
- SLC12A3
- SLC31A1
- SLC39A11
- SLC7A7
- SLCO5A1
- SLIT2
- SMAD1
- SMARCA2
- SMU1
- SNCAIP
- SNX11
- SNX29
- SPARCL1
- SPINT2
- SRI
- ST3GAL5
- ST8SIA4
- STARD10
- STAT1
- SUB1
- SUSD2
- SYNPO
- TANC1
- TAX1BP3
- TBX3
- TEAD1
- TEKT5
- TET3
- TEX14
- TEX15
- TFPI2
- TLE4
- TLR7
- TMCC3
- TMEM120A
- MACO1
- TMOD1
- TNFAIP3
- TNFAIP6
- TNFRSF14
- TNFRSF17
- TNFRSF8
- TNFSF4
- TOX2
- TP63
- TPCN2
- TPM4
- TPRG1
- TRAF1
- TRAFD1
- TREM1
- TREML2
- TRIM16
- TRIO
- TRPM4
- TTC39A
- TXN
- UBAP2
- UBE2J1
- UGT2B15
- UGT2B17
- UGT2B28
- UNC13B
- USP18
- VASH2
- VRK2
- VSTM2L
- WARS1
- WDR25
- CFAP251
- WNT5A
- WNT5B
- XAF1
- XBP1
- YES1
- YIPF4
- ZBTB38
- ZBTB8A
- ZDHHC21
- ZNF267
- ZNF281
- ZNF786

Gene list: PMBL GT GCB
